GO term: o-succinylbenzoate-CoA ligase activity
Species: Arabidopsis thaliana
Database: Gene Ontology annotations
Description: Catalysis of the reaction: 2-succinylbenzoate + ATP + CoA = 2-succinylbenzoyl-CoA + AMP + diphosphate.
Identifier: GO:0008756
Parent terms: is a CoA-ligase activity
Aspect: molecular function
Evidence codes: IEA electronic annotation

Genes annotated directly (1):
- AAE14 (acyl-activating enzyme 14): enables, IEA
